Global developmental delay (part 3 of 7)
Homo sapiens, Human Phenotype Ontology gene annotations

A delay in the achievement of motor or mental milestones in the domains of development of a child, including motor skills, speech and language, cognitive skills, and social and emotional skills. This term should only be used to describe children younger than five years of age.

Identifier: HP:0001263
Synonyms: Delayed cognitive development; Delayed development; Delayed developmental milestones; Delayed intellectual development; Delayed milestones; Delayed psychomotor development
Parent terms: is a Neurodevelopmental delay
Child terms with annotated genes: Mild global developmental delay (113); Moderate global developmental delay (42); Severe global developmental delay (271); Profound global developmental delay (83)

Genes with this phenotype in their diseases, continued:
- FOXG1: FOXG1 disorder (OMIM:613454, 15/15); Non-specific early-onset epileptic encephalopathy (ORPHA:442835, frequent)
- FOXP1 (forkhead box P1): intellectual disability-severe speech delay-mild dysmorphism syndrome (OMIM:613670, 4/4)
- FOXP3: immune dysregulation-polyendocrinopathy-enteropathy-X-linked syndrome (OMIM:304790, 12/88)
- FOXRED1: mitochondrial complex I deficiency, nuclear type 19 (OMIM:618241, 1/1); Isolated complex I deficiency (ORPHA:2609, very frequent)
- FRA16E: chromosome 16p12.1 deletion syndrome (OMIM:136570, 42/42)
- FREM1: oculotrichoanal syndrome (OMIM:248450, 1/10); trigonocephaly 2 (OMIM:614485, 1/3)
- FRMD4A: Severe intellectual disability-corpus callosum agenesis-facial dysmorphism-cerebellar ataxia syndrome (ORPHA:466688, frequent); severe intellectual disability-corpus callosum agenesis-facial dysmorphism-cerebellar ataxia syndrome (OMIM:616819)
- FRMD5: neurodevelopmental disorder with eye movement abnormalities and ataxia (OMIM:620094, 8/8)
- FRMPD4: intellectual developmental disorder, X-linked 104 (OMIM:300983, 10/10)
- FRRS1L: developmental and epileptic encephalopathy, 37 (OMIM:616981, 8/8)
- FRYL: Pan-Chung-Bellen syndrome (OMIM:621049, 13/13)
- FTH1: neurodegeneration with brain iron accumulation 9 (OMIM:620669, 5/5)
- FTSJ1: intellectual developmental disorder, X-linked 9 (OMIM:309549, 3/3)
- FUCA1: Fucosidosis (ORPHA:349, very frequent); fucosidosis (OMIM:230000, 4/4)
- FUS: Juvenile amyotrophic lateral sclerosis (ORPHA:300605, occasional)
- FZD2: Autosomal dominant Robinow syndrome (ORPHA:3107, occasional)
- FZR1: developmental and epileptic encephalopathy 109 (OMIM:620145, 2/3); Non-specific early-onset epileptic encephalopathy (ORPHA:442835, frequent)
- G6PC3 (glucose-6-phosphatase catalytic subunit 3): autosomal recessive severe congenital neutropenia due to G6PC3 deficiency (OMIM:612541, occasional)
- GABBR2 (gamma-aminobutyric acid type B receptor subunit 2): Non-specific early-onset epileptic encephalopathy (ORPHA:442835, frequent)
- GABRA1: developmental and epileptic encephalopathy, 19 (OMIM:615744, 4/4)
- GABRA2: Non-specific early-onset epileptic encephalopathy (ORPHA:442835, frequent); developmental and epileptic encephalopathy, 78 (OMIM:618557, 5/5)
- GABRA3: epilepsy, X-linked 2, with or without impaired intellectual development and dysmorphic features (OMIM:301091, 2/25)
- GABRA5: Non-specific early-onset epileptic encephalopathy (ORPHA:442835, frequent); developmental and epileptic encephalopathy, 79 (OMIM:618559, 2/2)
- GABRB1: developmental and epileptic encephalopathy, 45 (OMIM:617153, 1/1)
- GABRB2: developmental and epileptic encephalopathy 92 (OMIM:617829, 10/11); Non-specific early-onset epileptic encephalopathy (ORPHA:442835, frequent)
- GABRB3: developmental and epileptic encephalopathy, 43 (OMIM:617113, 3/4)
- GABRD: 1p36 deletion syndrome (ORPHA:1606, very frequent)
- GABRG2 (gamma-aminobutyric acid type A receptor subunit gamma2): Non-specific early-onset epileptic encephalopathy (ORPHA:442835, frequent)
- GAD1: developmental and epileptic encephalopathy 89 (OMIM:619124, 7/7)
- GALC: Infantile Krabbe disease (ORPHA:206436, occasional)
- GALE: galactose epimerase deficiency (OMIM:230350, 1/1)
- GALNT2: congenital disorder of glycosylation, type iit (OMIM:618885)
- GALT (galactose-1-phosphate uridylyltransferase): Classic galactosemia (ORPHA:79239, frequent)
- GAMT: guanidinoacetate methyltransferase deficiency (OMIM:612736)
- GATA4: 8p23.1 microdeletion syndrome (ORPHA:251071, very frequent)
- GATA6: heart defects, congenital, and other congenital anomalies (OMIM:600001, 7/15)
- GATAD2B: severe intellectual disability-poor language-strabismus-grimacing face-long fingers syndrome (OMIM:615074, 4/4); Severe intellectual disability-poor language-strabismus-grimacing face-long fingers syndrome (ORPHA:363686, frequent)
- GATM (glycine amidinotransferase): L-Arginine:glycine amidinotransferase deficiency (ORPHA:35704, very frequent); AGAT deficiency (OMIM:612718)
- GBA1: Gaucher disease type II (OMIM:230900, 2/2)
- GCDH: glutaryl-CoA dehydrogenase deficiency (OMIM:231670)
- GCH1: GTP cyclohydrolase I deficiency with hyperphenylalaninemia (OMIM:233910, 2/2)
- GCK: Isolated permanent neonatal diabetes mellitus (ORPHA:99885, frequent)
- GCLC: Glutamate-cysteine ligase deficiency (ORPHA:33574, occasional)
- GCSH: multiple mitochondrial dysfunctions syndrome 7 (OMIM:620423, 6/6)
- GDF6: Leber congenital amaurosis (ORPHA:65, occasional)
- GDI1: intellectual developmental disorder, X-linked 41 (OMIM:300849)
- GEMIN5: neurodevelopmental disorder with cerebellar atrophy and motor dysfunction (OMIM:619333, 30/30)
- GeneID:105259599: Silver-Russell Syndrome 1 (OMIM:180860)
- GET4: congenital disorder of glycosylation, type IIy (OMIM:620200, 1/1)
- GFAP (glial fibrillary acidic protein): Alexander disease type I (ORPHA:363717, occasional)
- GFER: congenital cataract-progressive muscular hypotonia-hearing loss-developmental delay syndrome (OMIM:613076); Congenital cataract-progressive muscular hypotonia-hearing loss-developmental delay syndrome (ORPHA:330054, frequent)
- GFM1: Hepatoencephalopathy due to combined oxidative phosphorylation defect type 1 (ORPHA:137681, frequent)
- GFM2: combined oxidative phosphorylation deficiency 39 (OMIM:618397)
- GGT1: gamma-glutamyl transpeptidase deficiency (OMIM:231950, 2/2)
- GJA1: oculodentodigital dysplasia, autosomal recessive (OMIM:257850, 1/2)
- GJA5: chromosome 1q21.1 deletion syndrome (OMIM:612474, 16/21)
- GJA8: chromosome 1q21.1 deletion syndrome (OMIM:612474, 16/21)
- GJC2: leukodystrophy, hypomyelinating, 2 (OMIM:608804)
- GK: inborn glycerol kinase deficiency (OMIM:307030, 12/14)
- GLB1: GM1 gangliosidosis type 1 (OMIM:230500, 119/119); GM1 gangliosidosis type 1 (ORPHA:79255, very frequent)
- GLI2: holoprosencephaly 9 (OMIM:610829); postaxial polydactyly-anterior pituitary anomalies-facial dysmorphism syndrome (OMIM:615849, 1/1)
- GLI3: Pallister-Hall syndrome (ORPHA:672, occasional); Greig cephalopolysyndactyly syndrome (OMIM:175700, 14/45); Pallister-Hall syndrome (OMIM:146510, 3/14)
- GLIS3: neonatal diabetes mellitus with congenital hypothyroidism (OMIM:610199)
- GLS: infantile cataract, skin abnormalities, glutamate excess, and impaired intellectual development (OMIM:618339, 1/1); global developmental delay, progressive ataxia, and elevated glutamine (OMIM:618412, 3/3)
- GLUD1: Hyperinsulinism-hyperammonemia syndrome (ORPHA:35878, frequent)
- GLYCTK: D-glyceric aciduria (ORPHA:941, frequent); D-glyceric aciduria (OMIM:220120, 4/4)
- GM2A: Tay-Sachs disease AB variant (OMIM:272750, 1/1)
- GMNN: Ear-patella-short stature syndrome (ORPHA:2554, occasional)
- GMPPA: alacrima, achalasia, and impaired intellectual development syndrome (OMIM:615510, 15/15)
- GMPPB: Congenital muscular dystrophy with intellectual disability (ORPHA:370968, frequent); Congenital muscular dystrophy with cerebellar involvement (ORPHA:370959, frequent); GMPPB-related limb-girdle muscular dystrophy R19 (ORPHA:363623, frequent); 2 more
- GNAI1 (G protein subunit alpha i1): neurodevelopmental disorder with hypotonia, impaired speech, and behavioral abnormalities (OMIM:619854, 24/24)
- GNAI3: Auriculocondylar syndrome (ORPHA:137888, occasional)
- GNAO1: neurodevelopmental disorder with involuntary movements (OMIM:617493, 2/4); Early infantile developmental and epileptic encephalopathy (ORPHA:1934, very frequent); developmental and epileptic encephalopathy, 17 (OMIM:615473, 4/4)
- GNB1: intellectual developmental disorder, autosomal dominant 42 (OMIM:616973, 13/13); Global developmental delay-neuro-ophthalmological abnormalities-seizures-intellectual disability syndrome (ORPHA:488613, very frequent)
- GNB2: neurodevelopmental disorder with hypotonia and dysmorphic facies (OMIM:619503, 18/25)
- GNB5: GNB5-related intellectual disability-cardiac arrhythmia syndrome (ORPHA:542306, very frequent); Lodder-Merla syndrome, type 1, with impaired intellectual development and cardiac arrhythmia (OMIM:617173, 9/9); language delay and attention deficit-hyperactivity disorder/cognitive impairment with or without cardiac arrhythmia (OMIM:617182)
- GNE: Sialuria (ORPHA:3166, occasional); sialuria (OMIM:269921, 1/3); Juvenile amyotrophic lateral sclerosis (ORPHA:300605, occasional)
- GNPTAB: mucolipidosis type II (OMIM:252500, 7/9); mucolipidosis type III, alpha/beta (OMIM:252600, 1/1)
- GNS: mucopolysaccharidosis type 3D (OMIM:252940, 3/3)
- GOLGA2: developmental delay with hypotonia, myopathy, and brain abnormalities (OMIM:620240, 3/3)
- GON4L: Li-Takada-Miyake syndrome (OMIM:621212, 3/3)
- GON7: Galloway-Mowat syndrome (ORPHA:2065, very frequent)
- GORAB: Geroderma osteodysplastica (ORPHA:2078, occasional)
- GP1BA: Fetal and neonatal alloimmune thrombocytopenia (ORPHA:853, very rare)
- GP1BB: 22q11.2 deletion syndrome (ORPHA:567, frequent); Fetal and neonatal alloimmune thrombocytopenia (ORPHA:853, very rare)
- GPAA1: glycosylphosphatidylinositol biosynthesis defect 15 (OMIM:617810, 10/10)
- GPC3: Simpson-Golabi-Behmel syndrome (ORPHA:373, occasional)
- GPC4: Simpson-Golabi-Behmel syndrome (ORPHA:373, occasional)
- GPR161: Pituitary stalk interruption syndrome (ORPHA:95496, occasional)
- GPR88: chorea, childhood-onset, with psychomotor retardation (OMIM:616939)
- GPT2: glutamate pyruvate transaminase 2 deficiency (OMIM:616281, 3/3); Postnatal microcephaly-infantile hypotonia-spastic diplegia-dysarthria-intellectual disability syndrome (ORPHA:477673, frequent)
- GRB10: Silver-Russell syndrome due to maternal uniparental disomy of chromosome 7 (ORPHA:96182, frequent)
- GRIA1: intellectual developmental disorder, autosomal dominant 67 (OMIM:619927, 1/4)
- GRIA2: neurodevelopmental disorder with language impairment and behavioral abnormalities (OMIM:618917, 28/28)
- GRIA3: X-linked intellectual disability due to GRIA3 mutations (ORPHA:364028, very frequent)
- GRIA4: neurodevelopmental disorder with or without seizures and gait abnormalities (OMIM:617864, 5/5)
- GRID2: autosomal recessive spinocerebellar ataxia 18 (OMIM:616204, 7/7)
- GRIK2: neurodevelopmental disorder with impaired language and ataxia and with or without seizures (OMIM:619580, 12/12); intellectual developmental disorder, autosomal recessive 6 (OMIM:611092, 7/8)
- GRIN1: neurodevelopmental disorder with or without hyperkinetic movements and seizures, autosomal recessive (OMIM:617820, 4/4); Early infantile developmental and epileptic encephalopathy (ORPHA:1934, very frequent)
- GRIN2A: epilepsy, focal, with speech disorder and with or without impaired intellectual development (OMIM:245570, 4/8)
- GRIN2B: developmental and epileptic encephalopathy, 27 (OMIM:616139, 2/2); intellectual developmental disorder, autosomal dominant 6, with or without seizures (OMIM:613970, 1/1)
- GRIN2D: Non-specific early-onset epileptic encephalopathy (ORPHA:442835, frequent); developmental and epileptic encephalopathy, 46 (OMIM:617162, 2/2)
- GRM1: autosomal recessive spinocerebellar ataxia 13 (OMIM:614831, 10/10)
- GRM7: Early infantile developmental and epileptic encephalopathy (ORPHA:1934, very frequent)
- GTF2E2: trichothiodystrophy 6, nonphotosensitive (OMIM:616943, 2/2); Trichothiodystrophy (ORPHA:33364, occasional)
- GTF2H5 (general transcription factor IIH subunit 5): Trichothiodystrophy (ORPHA:33364, occasional); trichothiodystrophy 3, photosensitive (OMIM:616395, 1/1)
- GTF3C3: neurodevelopmental disorder with dysmorphic facies, brain anomalies, and seizures (OMIM:621201, 4/4)
- GTPBP2: Jaberi-Elahi syndrome (OMIM:617988, 2/2)
- GTPBP3: combined oxidative phosphorylation defect type 23 (OMIM:616198, 4/12); Combined oxidative phosphorylation defect type 23 (ORPHA:444013, occasional)
- GUCY2D: Leber congenital amaurosis (ORPHA:65, occasional)
- GYS2: Glycogen storage disease due to hepatic glycogen synthase deficiency (ORPHA:2089, occasional)
- H1-4: Rahman syndrome (OMIM:617537, 5/5)
- H3-3A (H3.3 histone A): Bryant-Li-Bhoj neurodevelopmental syndrome 1 (OMIM:619720, 32/32)
- H3-3B: Bryant-Li-Bhoj neurodevelopmental syndrome 2 (OMIM:619721, 12/13)
- H4C11: Tessadori-van Haaften neurodevelopmental syndrome 2 (OMIM:619759, 1/1)
- H4C5: Tessadori-Van Haaften neurodevelopmental syndrome 3 (OMIM:619950, 17/17)
- H4C9: Tessadori-Van Haaften neurodevelopmental syndrome 4 (OMIM:619951, 3/3)
- HAAO: vertebral, cardiac, renal, and limb defects syndrome 1 (OMIM:617660, 1/2)
- HACE1: Spastic paraplegia-severe developmental delay-epilepsy syndrome (ORPHA:464282, very frequent); spastic paraplegia-severe developmental delay-epilepsy syndrome (OMIM:616756)
- HADHA: Long chain 3-hydroxyacyl-CoA dehydrogenase deficiency (ORPHA:5, frequent); mitochondrial trifunctional protein deficiency 1 (OMIM:609015)
- HADHB: mitochondrial trifunctional protein deficiency 2 (OMIM:620300, 2/3)
- HAX1: Kostmann syndrome (OMIM:610738, 3/8)
- HCCS: Microphthalmia with linear skin defects syndrome (ORPHA:2556, occasional); linear skin defects with multiple congenital anomalies 1 (OMIM:309801, 2/9)
- HCFC1: methylmalonic acidemia with homocystinuria, type cblX (OMIM:309541, 12/14)
- HCN1: Non-specific early-onset epileptic encephalopathy (ORPHA:442835, frequent); generalized epilepsy with febrile seizures plus, type 10 (OMIM:618482, very rare)
- HDAC4: 2q37 microdeletion syndrome (ORPHA:1001, very frequent); 2q37 microdeletion syndrome (OMIM:600430, 7/7); neurodevelopmental disorder with central hypotonia and dysmorphic facies (OMIM:619797, 6/6)
- HDAC8: Cornelia de Lange syndrome 5 (OMIM:300882, 5/5); Wilson-Turner syndrome (ORPHA:3459, very frequent)
- HECTD4 (HECT domain E3 ubiquitin protein ligase 4): neurodevelopmental disorder with seizures, spasticity, and complete or partial agenesis of the corpus callosum (OMIM:620250, 4/4)
- HECW2: neurodevelopmental disorder with hypotonia, seizures, and absent language (OMIM:617268, 7/7)
- HELLS: immunodeficiency-centromeric instability-facial anomalies syndrome 4 (OMIM:616911, occasional); ICF syndrome (ORPHA:2268, frequent)
- HEPHL1: pili torti-developmental delay-neurological abnormalities syndrome (OMIM:261990, 1/1)
- HERC1: macrocephaly, dysmorphic facies, and psychomotor retardation (OMIM:617011, 2/2); Megalencephaly-severe kyphoscoliosis-overgrowth syndrome (ORPHA:457359, frequent)
- HERC2: Prader-Willi syndrome (OMIM:176270, very frequent); developmental delay with autism spectrum disorder and gait instability (OMIM:615516, 7/7)
- HESX1: Septo-optic dysplasia spectrum (ORPHA:3157, occasional); Pituitary stalk interruption syndrome (ORPHA:95496, occasional); septooptic dysplasia (OMIM:182230, 20/20)
- HGSNAT: mucopolysaccharidosis type 3C (OMIM:252930, 3/11)
- HIBCH: 3-hydroxyisobutyryl-CoA hydrolase deficiency (OMIM:250620)
- HIKESHI: leukodystrophy, hypomyelinating, 13 (OMIM:616881, 5/6)
- HIRA: 22q11.2 deletion syndrome (ORPHA:567, frequent)
- HIVEP2 (HIVEP zinc finger 2): intellectual developmental disorder, autosomal dominant 43 (OMIM:616977, 9/9)
- HK1: neurodevelopmental disorder with visual defects and brain anomalies (OMIM:618547, 7/7)
- HLCS: holocarboxylase synthetase deficiency (OMIM:253270)
- HMBS: ENCEPHALOPATHY, PORPHYRIA-RELATED (OMIM:620704, 2/3)
- HMGA2: 12q14 microdeletion syndrome (ORPHA:94063, very frequent); Silver-Russell syndrome due to a point mutation (ORPHA:397590, occasional)
- HMGB3: X-linked colobomatous microphthalmia-microcephaly-intellectual disability-short stature syndrome (OMIM:300915, 4/4)
- HMGCL: 3-hydroxy-3-methylglutaric aciduria (OMIM:246450, 17/35)
- HNF1B: 17q12 microdeletion syndrome (ORPHA:261265, occasional); HNF1B-related autosomal dominant tubulointerstitial kidney disease (ORPHA:93111, occasional)
- HNMT: intellectual developmental disorder, autosomal recessive 51 (OMIM:616739)
- HNRNPC: intellectual developmental disorder, autosomal dominant 74 (OMIM:620688, 13/13)
- HNRNPH1: neurodevelopmental disorder with craniofacial dysmorphism and skeletal defects (OMIM:620083, 1/1)
- HNRNPH2: intellectual developmental disorder, X-linked, syndromic, Bain type (OMIM:300986, 6/6)
- HNRNPK: Au-Kline syndrome (OMIM:616580, 2/2)
- HNRNPR: neurodevelopmental disorder with dysmorphic facies and skeletal and brain abnormalities (OMIM:620073, 5/5)
- HNRNPU: developmental and epileptic encephalopathy, 54 (OMIM:617391, 1/1); 1q44 microdeletion syndrome (ORPHA:238769, very frequent)
- HPD: tyrosinemia type III (OMIM:276710, 3/5)
- HPRT1: Lesch-Nyhan syndrome (OMIM:300322, 23/23); Hypoxanthine guanine phosphoribosyltransferase partial deficiency (ORPHA:79233, occasional)
- HPS6: Hermansky-Pudlak syndrome 6 (OMIM:614075, 1/4)
- HRAS: Costello syndrome (OMIM:218040)
- HS2ST1: neurofacioskeletal syndrome with or without renal agenesis (OMIM:619194, 2/2)
- HS6ST2 (heparan sulfate 6-O-sulfotransferase 2): Paganini-Miozzo syndrome (OMIM:301025, 2/2)
- HSD17B10: HSD10 disease, neonatal type (ORPHA:391457, very frequent); HSD10 disease, infantile type (ORPHA:391428, frequent); HSD10 mitochondrial disease (OMIM:300438)
- HSD17B4: d-bifunctional protein deficiency (OMIM:261515, 126/126)
- HSD3B2: Congenital adrenal hyperplasia due to 3-beta-hydroxysteroid dehydrogenase deficiency (ORPHA:90791, occasional)
- HSPA9: even-plus syndrome (OMIM:616854, 1/3)
- HSPD1: leukodystrophy, hypomyelinating, 4 (OMIM:612233, 10/10)
- HSPG2: 1p36 deletion syndrome (ORPHA:1606, very frequent)
- HTT: Lopes-Maciel-Rodan syndrome (OMIM:617435, 1/1)
- HUWE1: intellectual developmental disorder, X-linked, syndromic, Turner type (OMIM:309590)
- HYCC1: leukodystrophy, hypomyelinating, 5 (OMIM:610532, 10/10); Hypomyelination-congenital cataract syndrome (ORPHA:85163, very frequent)
- HYLS1: Isolated Joubert syndrome (ORPHA:475, very frequent)
- IARS1: Growth delay-intellectual disability-hepatopathy syndrome (ORPHA:541423, very frequent); growth retardation, intellectual developmental disorder, hypotonia, and hepatopathy (OMIM:617093)
- IARS2: cataract-growth hormone deficiency-sensory neuropathy-sensorineural hearing loss-skeletal dysplasia syndrome (OMIM:616007); Leigh syndrome (ORPHA:506, frequent)
- IBA57: Multiple mitochondrial dysfunctions syndrome type 3 (ORPHA:363424, frequent)
- IDH1: Metaphyseal chondromatosis with D-2-hydroxyglutaric aciduria (ORPHA:99646, occasional)
- IDH2: d-2-hydroxyglutaric aciduria 2 (OMIM:613657); D-2-hydroxyglutaric aciduria (ORPHA:79315, very frequent)
- IDUA: Hurler syndrome (OMIM:607014); Hurler syndrome (ORPHA:93473, very frequent)
- IER3IP1: microcephaly, epilepsy, and diabetes syndrome 1 (OMIM:614231, 2/2)
- IFIH1: Aicardi-Goutières syndrome (ORPHA:51, very frequent); Aicardi-Goutieres syndrome 7 (OMIM:615846, 5/5)
- IFT140: Leber congenital amaurosis (ORPHA:65, occasional); retinitis pigmentosa 80 (OMIM:617781, very rare); short-rib thoracic dysplasia 9 with or without polydactyly (OMIM:266920, 2/3); 1 more
- IFT172: Bardet-Biedl syndrome 20 (OMIM:619471, 2/2)
- IFT27: Bardet-Biedl syndrome 19 (OMIM:615996, 1/1)
- IFT54: Senior-Loken syndrome (ORPHA:3156, very frequent); Senior-Loken syndrome 9 (OMIM:616629, 3/8)
- IFT56: biliary, renal, neurologic, and skeletal syndrome (OMIM:619534, 4/6)
- IFT74 (intraflagellar transport 74): Joubert syndrome 40 (OMIM:619582, 5/5); Isolated Joubert syndrome (ORPHA:475, very frequent)
- IGF1R: growth delay due to insulin-like growth factor I resistance (OMIM:270450)
- IGF2: Silver-Russell syndrome 3 (OMIM:616489, 1/4); Silver-Russell Syndrome 1 (OMIM:180860); Silver-Russell syndrome due to a point mutation (ORPHA:397590, occasional)
- IKZF2: ICHAD syndrome (OMIM:621234, 2/2)
- IMPDH1: Leber congenital amaurosis (ORPHA:65, occasional)
- INPP4A: neurodevelopmental disorder with growth impairment, quadriparesis, and poor or absent speech (OMIM:621354, 30/30)
- INPP5E: Joubert syndrome with ocular anomaly (ORPHA:220493, very frequent); Joubert syndrome 1 (OMIM:213300, 8/8); Isolated Joubert syndrome (ORPHA:475, very frequent)
- INPP5K: muscular dystrophy, congenital, with cataracts and impaired intellectual development (OMIM:617404)
- INS: Isolated permanent neonatal diabetes mellitus (ORPHA:99885, frequent)
- INSR: Rabson-Mendenhall syndrome (ORPHA:769, frequent); Rabson-Mendenhall syndrome (OMIM:262190)
- INTS1: neurodevelopmental disorder with cataracts, poor growth, and dysmorphic facies (OMIM:618571, 5/5)
- INTS8: neurodevelopmental disorder with cerebellar hypoplasia and spasticity (OMIM:618572, 3/3)
- INVS (inversin): Senior-Loken syndrome (ORPHA:3156, very frequent)
- IPO8: VISS syndrome (OMIM:619472, 6/9)
- IQCB1: Senior-Loken syndrome (ORPHA:3156, very frequent); Leber congenital amaurosis (ORPHA:65, occasional)
- IQSEC1 (IQ motif and Sec7 domain ArfGEF 1): intellectual developmental disorder with short stature and behavioral abnormalities (OMIM:618687, 5/5)
- IQSEC2: Severe intellectual disability-progressive postnatal microcephaly-midline stereotypic hand movements syndrome (ORPHA:397933, frequent)
- IREB2: neurodegeneration, early-onset, with choreoathetoid movements and microcytic anemia (OMIM:618451)
- IRF2BPL: neurodevelopmental disorder with regression, abnormal movements, loss of speech, and seizures (OMIM:618088, 3/6)
- IRX5: craniofacial dysplasia - osteopenia syndrome (OMIM:611174, 2/2)
- ISCA1: Multiple mitochondrial dysfunctions syndrome type 5 (ORPHA:569274, very frequent); multiple mitochondrial dysfunctions syndrome 5 (OMIM:617613, 2/2)
- ISCA2: Multiple mitochondrial dysfunctions syndrome type 4 (ORPHA:457406, very frequent)
- ITCH: syndromic multisystem autoimmune disease due to ITCH deficiency (OMIM:613385, 11/11); Syndromic multisystem autoimmune disease due to Itch deficiency (ORPHA:228426, very frequent)
- ITGA2: Fetal and neonatal alloimmune thrombocytopenia (ORPHA:853, very rare)
- ITGA2B: Fetal and neonatal alloimmune thrombocytopenia (ORPHA:853, very rare)
- ITGAV: immune dysregulation, neurodevelopmental defects, and colitis (OMIM:621375, 2/2)
- ITGB3 (integrin subunit beta 3): Fetal and neonatal alloimmune thrombocytopenia (ORPHA:853, very rare)
- ITPA: developmental and epileptic encephalopathy, 35 (OMIM:616647, 6/6)
- ITPR1: Aniridia-cerebellar ataxia-intellectual disability syndrome (ORPHA:1065, very frequent); Spinocerebellar ataxia type 29 (ORPHA:208513, occasional); spinocerebellar ataxia type 29 (OMIM:117360, 9/11)
- ITPR3: immunodeficiency 133 (OMIM:621254, 2/3)
- IVD: Isovaleric acidemia (ORPHA:33, very frequent); isovaleric acidemia (OMIM:243500)
- JAM2: basal ganglia calcification, idiopathic, 1 (OMIM:213600, 2/8)
- JAM3: porencephaly-microcephaly-bilateral congenital cataract syndrome (OMIM:613730)
- JARID2: developmental delay with variable intellectual disability and dysmorphic facies (OMIM:620098, 16/16)
- JKAMP: neurodevelopmental disorder with seizures and impaired intellectual and language development (OMIM:621533, 1/1)
- JMJD1C: 22q11.2 deletion syndrome (ORPHA:567, frequent)
- JPH1: congenital myopathy 25 (OMIM:620964, 1/1)
- KANSL1: Koolen-de Vries syndrome (OMIM:610443, 22/22)
- KARS1: leukoencephalopathy, progressive, infantile-onset, with or without deafness (OMIM:619147, 2/2); Charcot-Marie-Tooth disease recessive intermediate B (OMIM:613641, 1/1)
- KAT5: neurodevelopmental disorder with dysmorphic facies, sleep disturbance, and brain abnormalities (OMIM:619103, 3/3)
- KAT6A: KAT6-related intellectual disability-craniofacial anomalies-cardiac defects syndrome (ORPHA:457193, very frequent); autosomal dominant intellectual disability-craniofacial anomalies-cardiac defects syndrome (OMIM:616268, 7/9)
- KAT6B: Genitopatellar syndrome (ORPHA:85201, very frequent); genitopatellar syndrome (OMIM:606170, 16/16); Blepharophimosis-intellectual disability syndrome, SBBYS type (ORPHA:3047, very frequent)
- KAT8: Li-Ghorbani-Weisz-Hubshman syndrome (OMIM:618974)
- KATNB1: lissencephaly 6 with microcephaly (OMIM:616212, 4/4)
- KATNIP: Joubert syndrome 26 (OMIM:616784, 3/3); Isolated Joubert syndrome (ORPHA:475, very frequent)
- KCNA1: Early infantile developmental and epileptic encephalopathy (ORPHA:1934, very frequent)
- KCNA2: Non-specific early-onset epileptic encephalopathy (ORPHA:442835, frequent); developmental and epileptic encephalopathy, 32 (OMIM:616366, 1/1)
- KCNAB2: 1p36 deletion syndrome (ORPHA:1606, very frequent)
- KCNB1 (potassium voltage-gated channel subfamily B member 1): Non-specific early-onset epileptic encephalopathy (ORPHA:442835, frequent); developmental and epileptic encephalopathy, 26 (OMIM:616056, 3/3)
- KCNC2: Non-specific early-onset epileptic encephalopathy (ORPHA:442835, frequent)
- KCNC3: Spinocerebellar ataxia type 13 (ORPHA:98768, frequent)
- KCNH1: Temple-Baraitser syndrome (OMIM:611816)
- KCNH5 (potassium voltage-gated channel subfamily H member 5): Non-specific early-onset epileptic encephalopathy (ORPHA:442835, frequent); developmental and epileptic encephalopathy 112 (OMIM:620537, 6/7)
- KCNJ1: Bartter disease type 2 (OMIM:241200)
- KCNJ10: EAST syndrome (ORPHA:199343, very frequent); EAST syndrome (OMIM:612780, 5/5)
- KCNJ11 (potassium inwardly rectifying channel subfamily J member 11): Isolated permanent neonatal diabetes mellitus (ORPHA:99885, frequent); diabetes mellitus, permanent neonatal 2 (OMIM:618856, 4/13)
- KCNJ13: Leber congenital amaurosis (ORPHA:65, occasional)
- KCNJ6: Keppen-Lubinsky syndrome (OMIM:614098, 2/3)
- KCNK4: facial dysmorphism, hypertrichosis, epilepsy, intellectual/developmental delay, and gingival overgrowth syndrome (OMIM:618381, 3/3)
- KCNK9: Birk-Barel syndrome (ORPHA:166108, frequent); Birk-Barel syndrome (OMIM:612292, 4/4)
- KCNMA1: generalized epilepsy-paroxysmal dyskinesia syndrome (OMIM:609446, 2/2); Idiopathic Generalized Epilepsy 16 (OMIM:618596, 2/2); Generalized epilepsy-paroxysmal dyskinesia syndrome (ORPHA:79137, occasional); 1 more
- KCNN2: neurodevelopmental disorder with or without variable movement or behavioral abnormalities (OMIM:619725, 9/10)
- KCNN3: Zimmermann-Laband syndrome 3 (OMIM:618658, 3/3)
- KCNQ2: KCNQ2-related developmental and epileptic encephalopathy (ORPHA:439218, very frequent); developmental and epileptic encephalopathy, 7 (OMIM:613720, 1/1); seizures, benign familial neonatal, 1 (OMIM:121200, occasional)
- KCNQ5: intellectual developmental disorder, autosomal dominant 46 (OMIM:617601)
- KCNT2: developmental and epileptic encephalopathy, 57 (OMIM:617771)
- KDM1A: palatal anomalies-widely spaced teeth-facial dysmorphism-developmental delay syndrome (OMIM:616728, 3/3); Palatal anomalies-widely spaced teeth-facial dysmorphism-developmental delay syndrome (ORPHA:477993, frequent)
- KDM2B: neurodevelopmental disorder with congenital cardiac defects and variable renal and ocular abnormalities (OMIM:621474, 4/5)
- KDM4B (lysine demethylase 4B): intellectual developmental disorder, autosomal dominant 65 (OMIM:619320, 8/9)
- KDM5A: El Hayek-Chahrour neurodevelopmental disorder (OMIM:620820, 8/9)
- KDM5B: intellectual developmental disorder, autosomal recessive 65 (OMIM:618109)
- KDM5C: intellectual developmental disorder, X-linked, syndromic, Claes-Jensen type (OMIM:300534, 3/3)
- KDM6A: Kabuki syndrome 2 (OMIM:300867, 4/4); Kabuki syndrome 1 (OMIM:147920, 40/42)
- KDM6B: neurodevelopmental disorder with coarse facies and mild distal skeletal abnormalities (OMIM:618505, 14/28)
- KIAA0586 (KIAA0586): Joubert syndrome with Jeune asphyxiating thoracic dystrophy (ORPHA:397715, occasional); Joubert syndrome 23 (OMIM:616490, 5/5); Isolated Joubert syndrome (ORPHA:475, very frequent)
- KIAA0753 (KIAA0753): Orofaciodigital syndrome type 6 (ORPHA:2754, frequent); Joubert syndrome 38 (OMIM:619476, 2/2); Isolated Joubert syndrome (ORPHA:475, very frequent)
- KIDINS220: spastic paraplegia, intellectual disability, nystagmus, and obesity (OMIM:617296, 4/4)
- KIF11: Microcephaly-chorioretinopathy-lymphedema syndrome (ORPHA:2526, frequent)
- KIF14: Autosomal recessive primary microcephaly (ORPHA:2512, very frequent)
- KIF1A: neuropathy, hereditary sensory, type 2C (OMIM:614213, 1/3); intellectual disability, autosomal dominant 9 (OMIM:614255, 14/14)
- KIF1C: Autosomal spastic paraplegia type 58 (ORPHA:397946, occasional)
- KIF26A: cortical dysplasia, complex, with other brain malformations 11 (OMIM:620156, 2/2)
- KIF2A: complex cortical dysplasia with other brain malformations 3 (OMIM:615411, 2/2)
- KIF5A: myoclonus, intractable, neonatal (OMIM:617235, 2/2)
- KIF5C: complex cortical dysplasia with other brain malformations 2 (OMIM:615282)
- KIF7: Orofaciodigital syndrome type 6 (ORPHA:2754, frequent); Macrocephaly with Multiple Epiphyseal Dysplasia and Distinctive Facies (OMIM:607131, 4/5)
- KIFBP: Goldberg-Shprintzen syndrome (OMIM:609460, 5/5)
- KLHL15: intellectual developmental disorder, X-linked 103 (OMIM:300982, 1/1)
- KLHL20: neurodevelopmental disorder with early-onset seizures, facial dysmorphism, and behavioral abnormalities (OMIM:621390, 2/2)
- KMT2A: Wiedemann-Steiner syndrome (OMIM:605130, 11/11)
- KMT2B: intellectual developmental disorder, autosomal dominant 68 (OMIM:619934, 8/8); dystonia 28, childhood-onset (OMIM:617284, 4/6)
- KMT2C (lysine methyltransferase 2C): Kleefstra syndrome due to a point mutation (ORPHA:261652, very frequent); Kleefstra syndrome 2 (OMIM:617768, 6/6)
- KMT2D: Kabuki syndrome 1 (OMIM:147920, 40/42)
- KMT2E: O'Donnell-Luria-Rodan syndrome (OMIM:618512)
- KMT5B: intellectual developmental disorder, autosomal dominant 51 (OMIM:617788)
- KNL1: microcephaly 4, primary, autosomal recessive (OMIM:604321, 4/4); Autosomal recessive primary microcephaly (ORPHA:2512, very frequent)
- KNSTRN: Roifman-Chitayat Syndrome (OMIM:613328); Combined immunodeficiency with facio-oculo-skeletal anomalies (ORPHA:221139, frequent)
- KPTN: macrocephaly-developmental delay syndrome (OMIM:615637, 1/2)
- KRAS (KRas proto-oncogene, GTPase): cardiofaciocutaneous syndrome 2 (OMIM:615278); Encephalocraniocutaneous lipomatosis (ORPHA:2396, very frequent); Cardiofaciocutaneous syndrome (ORPHA:1340, very frequent); 1 more
- KRT14: Autosomal dominant generalized epidermolysis bullosa simplex, severe form (ORPHA:79396, occasional)
